Organism: Bos taurus
Source: Gene Ontology annotations
Aspect: molecular function
Evidence codes: IEA electronic annotation

Genes annotated directly (1):
- PRRC2A (proline rich coiled-coil 2A): enables, IEA

GO term: mRNA CDS binding
Binding to an mRNA molecule coding sequence (CDS).
Identifier: GO:1990715
Synonyms: mRNA coding region binding; mRNA coding sequence binding
Parent terms: is a mRNA binding
